Organism: Canis lupus familiaris
Source: Gene Ontology annotations
Aspect: biological process
Evidence codes: IEA electronic annotation

Genes annotated directly (1):
- EGR1 (early growth response 1): involved in, IEA

Further genes annotated to more specific terms (3):
- CXCL8 (C-X-C motif chemokine ligand 8)
- RAF1 (Raf-1 proto-oncogene, serine/threonine kinase)
- GNAI1 (G protein subunit alpha i1)

GO term: cellular response to interleukin-8
Any process that results in a change in state or activity of a cell (in terms of movement, secretion, enzyme production, gene expression, etc.) as a result of an interleukin-8 stimulus.
Identifier: GO:0098759
Synonyms: cellular response to IL-8
Parent terms: is a cellular response to cytokine stimulus; is a response to interleukin-8
Child terms with annotated genes: interleukin-8-mediated signaling pathway (3)
